# urea channel activity

Organism: Rattus norvegicus
Source: Gene Ontology annotations
Aspect: molecular function
Evidence codes: IDA direct assay; ISO sequence orthology; ISS sequence or structural similarity

Enables the energy-independent facilitated diffusion of urea through a transmembrane aqueous pore or channel.

Genes annotated directly (4):
- Aqp7 (aquaporin 7): enables, IDA PMID:9252401
- Aqp8 (aquaporin 8): enables, ISS; ISO; ISS PMID:9299432
- Aqp9 (aquaporin 9): enables, IDA PMID:10205677; ISO
- Slc14a1 (solute carrier family 14 member 1 (Kidd blood group)): enables, ISS; ISO

Identifier: GO:0015265
Parent terms: is a urea transmembrane transporter activity; is a channel activity
